Golgi to lysosome transport
Xenopus tropicalis, Gene Ontology annotations

The directed movement of substances from the Golgi to lysosomes.

Identifier: GO:0090160
Parent terms: is a Golgi to vacuole transport; is a lysosomal transport; is a cytosolic transport
Aspect: biological process
Evidence codes: IBA biological aspect of ancestor

Genes annotated directly (2):
- cln3 (ceroid-lipofuscinosis, neuronal 3): involved in, IBA
- ap4m1 (adaptor related protein complex 4 subunit mu 1): involved in, IBA
